fatty acid catabolic process
Schizosaccharomyces pombe, Gene Ontology annotations

The chemical reactions and pathways resulting in the breakdown of a fatty acid, any of the aliphatic monocarboxylic acids that can be liberated by hydrolysis from naturally occurring fats and oils. Fatty acids are predominantly straight-chain acids of 4 to 24 carbon atoms, which may be saturated or unsaturated; branched fatty acids and hydroxy fatty acids also occur, and very long chain acids of over 30 carbons are found in waxes.

Identifier: GO:0009062
Synonyms: fatty acid breakdown; fatty acid catabolism; fatty acid degradation
Parent terms: is a fatty acid metabolic process; is a lipid catabolic process; is a monocarboxylic acid catabolic process
Child terms with annotated genes: fatty acid alpha-oxidation (1); fatty acid beta-oxidation (2); long-chain fatty acid catabolic process (1)
Aspect: biological process
Evidence codes: IBA biological aspect of ancestor; ISO sequence orthology; ISS sequence or structural similarity

Genes annotated directly (3):
- fah1 (acetamidase): involved in, ISO
- fah2 (fatty-acid amide hydrolase): involved in, ISS
- ned1 (lipin, phosphatidate phosphatase Ned1): involved in, IBA

Further genes annotated to more specific terms (4):
- hac1 (2-hydroxyacyl-CoA lyase Hac1)
- etf2 (electron transfer flavoprotein alpha subunit)
- SPOM_SPBPJ4664.05 (uncharacterized protein)
- etf1 (electron transfer flavoprotein alpha subunit)
